Organism: Mus musculus
Source: DIANA-TarBase v9

Targets supported by HITS-CLIP (5):
Ccny, Aff4, Huwe1, Kmt2c, Tars1

microRNA: mmu-miR-12201-5p
